# Bevantolol

Organism: Homo sapiens
Source: Harmonizome dataset DrugBank Drug Targets
Set type: drug
Association: protein-drug associations by manual literature curation
Measurement: association by literature curation

A propanolamine that is 3-aminopropane-1,2-diol in which the hydrogen of the primary hydroxy group is substituted by 3-methylphenyl and one of the hydrogens attached to the nitrogen is substituted by 2-(3,4-dimethoxyphenyl)ethyl. A beta1 adrenoceptor antagonist, it has been shown to be as effective as other beta-blockers for the treatment of angina pectoris and hypertension. (Chemical Entities of Biological Interest Ontology, CHEBI_238698)

Genes (3):
- ADRA1A (adrenoceptor alpha 1A)
- ADRB1 (adrenoceptor beta 1)
- ADRB2 (adrenoceptor beta 2)

Link: http://www.drugbank.ca/drugs/DB01295
